Melanocytes, Skin
Xenopus laevis, singleCellBase

Papers: Identification of a regeneration-organizing cell in the Xenopus tail
Tissue: Skin

Markers, PMID 31097661 (2):
dct.L, tyr.S
